GO term: malonate catabolic process
Species: Canis lupus familiaris
Database: Gene Ontology annotations
Description: The chemical reactions and pathways resulting in the breakdown of malonate, the propanedioate ion.
Identifier: GO:0090410
Parent terms: is a dicarboxylic acid catabolic process
Aspect: biological process
Evidence codes: IEA electronic annotation

Genes annotated directly (1):
- ACSF3 (acyl-CoA synthetase family member 3): involved in, IEA
